Disease: autosomal dominant nocturnal frontal lobe epilepsy 5
Species: Xenopus laevis
Database: Alliance of Genome Resources disease annotations
Description: An autosomal dominant nocturnal frontal lobe epilepsy that has material basis in heterozygous mutation in the KCNT1 gene on chromosome 9q34.
Identifier: DOID:0060686
Synonyms: ENFL5; Epilepsy, Nocturnal Frontal Lobe, 5; Epilepsy, Nocturnal Frontal Lobe, Type 5
Parent terms: is a autosomal dominant nocturnal frontal lobe epilepsy
Evidence codes: IEA electronic annotation

Associated genes (2):
- kcnt1.S (potassium channel, sodium activated subfamily T, member 1 S homeolog): implicated via orthology, IEA based on KCNT1 (Hsa)
- kcnt1.L (potassium channel, sodium activated subfamily T, member 1 L homeolog): implicated via orthology, IEA based on KCNT1 (Hsa)
